candidiasis, familial, 8
Homo sapiens, GenCC gene-disease validity submissions

Identifier: MONDO:0014230

Genes (1):
- TRAF3IP2 (TRAF3 interacting protein 2): strong (autosomal recessive, Labcorp Genetics (formerly Invitae)) PMID:18624351 PMID:20660351; moderate (autosomal recessive, PanelApp Australia) PMID:20660351 PMID:24120361; moderate (autosomal recessive, LiferaOmics) PMID:24120361 PMID:31292894
